Organism: Homo sapiens
Source: DSigDB
Evidence: PubChem bioassay activity

Targets (1):
- STK33 (serine/threonine kinase 33)

Compound: propiomazine
